Organism: Mus musculus
Source: miEAA, GO Annotations indirect mature

microRNAs (1):
mmu-miR-340-5p

microRNA set: methylcrotonoyl-CoA carboxylase complex (GO:1905202)
